Organism: Homo sapiens
Source: Probes & Drugs

Targets (21):
- SLC6A3 (solute carrier family 6 member 3): biochemical pActivity 5.0
- CHRNA4 (cholinergic receptor nicotinic alpha 4 subunit): biochemical pActivity 5.04
- TGM2 (transglutaminase 2): inhibitor
- NPY1R (neuropeptide Y receptor Y1): biochemical pActivity 5.01
- AGTR1 (angiotensin II receptor type 1): biochemical pActivity 5.03
- PGR (progesterone receptor): biochemical pActivity 4.82
- ADRB2 (adrenoceptor beta 2): biochemical pActivity 4.89
- TBXA2R (thromboxane A2 receptor): biochemical pActivity 4.8
- KCNH2 (potassium voltage-gated channel subfamily H member 2): biochemical pActivity 4.63
- SLC6A2 (solute carrier family 6 member 2): biochemical pActivity 5.14
- CCKBR (cholecystokinin B receptor): biochemical pActivity 5.28
- KMT2A (lysine methyltransferase 2A): biochemical pActivity 4.45
- ADORA3 (adenosine A3 receptor): biochemical pActivity 5.11
- ADORA1 (adenosine A1 receptor): biochemical pActivity 5.23
- SLC29A1 (solute carrier family 29 member 1 (Augustine blood group)): biochemical pActivity 5.27
- RORC (RAR related orphan receptor C): biochemical pActivity 4.95
- MC3R (melanocortin 3 receptor): biochemical pActivity 4.75
- MEN1 (menin 1): biochemical pActivity 4.45
- MAOA (monoamine oxidase A): biochemical pActivity 5.13
- ADORA2A (adenosine A2a receptor): biochemical pActivity 4.96
- AVPR1A (arginine vasopressin receptor 1A): biochemical pActivity 5.06

Compound: anethole trithione
